Compounds and their targets, DGIdb
Organism: Homo sapiens

Spiroimidazolone derivative 4: GCGR (TTD)
ISIS-GCGRrx: GCGR (TTD)
Aromatic ring compound 3: GCGR (TTD)
Biphenyl carboxamidopropanoic acid derivative 1: GCGR (TTD)
Biphenyl carboxamidopropanoic acid derivative 4: GCGR (TTD)
Heterocycle-containing compound 3: GCGR (TTD)
Heterocycle-containing compound 5: GCGR (TTD)
PMID25828189-Compound-22: GCGR (TTD)
Pyrrolidine derivative 7: GCGR (TTD)
Spiroimidazolone derivative 1: GCGR (TTD)
Spiroimidazolone derivative 6: GCGR (TTD)
Spiroimidazolone derivative 7: GCGR (TTD)
Aromatic ring compound 1: GCGR (TTD)
Aromatic ring compound 2: GCGR (TTD)
Biphenyl carboxamidopropanoic acid derivative 3: GCGR (TTD)
Heterocycle-containing compound 1: GCGR (TTD)
Picolinamido propanoic acid derivative 3: GCGR (TTD)
PMID25828189-Compound-19: GCGR (TTD)
Pyrrolidine derivative 6: GCGR (TTD)
Pyrrolidine derivative 8: GCGR (TTD)
Quinolinyl compound 1: GCGR (TTD)
Spiroimidazolone derivative 2: GCGR (TTD)
LGD-6972: GCGR (TTD)
3-substituted-2-furancarboxylic acid hydrazide derivative 1: GCGR (TTD)
3-substituted-2-furancarboxylic acid hydrazide derivative 5: GCGR (TTD)
IONIS-GCGRRX: GCGR (TTD)
Aromatic ring compound 4: GCGR (TTD)
Picolinamido propanoic acid derivative 1: GCGR (TTD)
Picolinamido propanoic acid derivative 2: GCGR (TTD)
Spiroimidazolone derivative 3: GCGR (TTD)
Spiroimidazolone derivative 5: GCGR (TTD)
TT-401: GCGR (TTD); GLP1R (TTD)
PEGAPAMODUTIDE: GCGR (TTD); GLP1R (agonist; ChEMBL, TTD)
ISIS 325568: GCGR (TdgClinicalTrial)
GLUCAGON HYDROCHLORIDE: GCGR (agonist; ChEMBL)
DASIGLUCAGON HYDROCHLORIDE: GCGR (agonist; ChEMBL)
DASIGLUCAGON: GCGR (agonist; ChEMBL)
NNC1702: GCGR (agonist; GuideToPharmacology)
[125I]GLUCAGON (HUMAN, MOUSE, RAT): GCGR (agonist; GuideToPharmacology)
CROTEDUMAB: GCGR (antibody, inhibitor; ChEMBL, GuideToPharmacology)
